Organism: Mus musculus
Source: miEAA, GO Annotations indirect mature

microRNAs (11):
- mmu-miR-706
- mmu-miR-203-3p
- mmu-let-7b-5p
- mmu-miR-9-5p
- mmu-miR-212-5p
- mmu-miR-3108-5p
- mmu-miR-758-3p
- mmu-miR-181a-5p
- mmu-let-7e-5p
- mmu-miR-338-5p
- mmu-miR-337-3p

microRNA set: pericyte cell migration (GO:1905351)
